Organism: Gallus gallus
Source: miEAA, miRBase Seed family mature

microRNAs (1):
- gga-miR-12227-5p

microRNA set: AGUGGGG
